positive regulation of chemotaxis
Xenopus tropicalis, Gene Ontology annotations

Any process that activates or increases the frequency, rate or extent of the directed movement of a motile cell or organism in response to a specific chemical concentration gradient.

Identifier: GO:0050921
Synonyms: up regulation of chemotaxis; up-regulation of chemotaxis; upregulation of chemotaxis
Parent terms: is a positive regulation of response to external stimulus; is a positive regulation of locomotion; is a regulation of chemotaxis
Regulates: positively regulates chemotaxis
Child terms with annotated genes: positive regulation of leukocyte chemotaxis (8); positive regulation of positive chemotaxis (4)
Aspect: biological process
Evidence codes: IBA biological aspect of ancestor

Genes annotated directly (2):
- LOC116411653 (retinoic acid receptor responder protein 2-like): involved in, IBA
- rarres2 (retinoic acid receptor responder (tazarotene induced) 2): involved in, IBA

Further genes annotated to more specific terms (9):
akirin1, ccr2, cmklr1, il16, oxsr1, stk39, vegfa, vegfb, vegfd
